decreased compact bone volume
Mus musculus, Mouse Genome Informatics, Mammalian Phenotype annotations of single-gene genotypes

less than normal amount of space occupied by compact bone tissue in the skeleton

Identifier: MP:0010965
Synonyms: decreased cortical bone volume; reduced compact bone volume; reduced cortical bone volume
Parent terms: is a decreased bone volume; is a abnormal compact bone volume

Genes whose perturbation gives this phenotype (7):
- Ighm (immunoglobulin heavy constant mu): Ighm<tm1Cgn>/Ighm<tm1Cgn> PMID:17202317
- Jak1 (Janus kinase 1): Jak1<M1Mhda>/Jak1<+> PMID:23791841
- Mims1 (mitochondrial inner membrane scaffold 1): Fam210a<tm1b(EUCOMM)Wtsi>/Fam210a<+> PMID:29618611
- Notch2 (notch 2): Notch2<tm2.2Ecan>/Notch2<+> PMID:28592489
- Postn (periostin, osteoblast specific factor): Postn<tm1Sjc>/Postn<tm1Sjc> PMID:23505553
- Prdm5 (PR domain containing 5): Prdm5<Gt(AV0702)Wtsi>/Prdm5<Gt(AV0702)Wtsi> PMID:22589746
- Slc10a7 (solute carrier family 10 (sodium/bile acid cotransporter family), member 7): Slc10a7<tm1a(EUCOMM)Hmgu>/Slc10a7<tm1a(EUCOMM)Hmgu> PMID:30082715
